GO term: lysophosphatidic acid phosphatase activity
Species: Canis lupus familiaris
Database: Gene Ontology annotations
Description: Catalysis of the reaction: lysophosphatidic acid + H2O = phosphate + monoacylglycerol.
Identifier: GO:0052642
Synonyms: 1-acyl-sn-glycerol 3-phosphatase activity; 2-lysophosphatidate phosphatase activity; LPA phosphatase activity; lysophosphatidate phosphatase activity
Parent terms: is a phosphatase activity
Aspect: molecular function
Evidence codes: IBA biological aspect of ancestor; IEA electronic annotation

Genes annotated directly (1):
- ACP6 (acid phosphatase 6, lysophosphatidic): enables, IEA; IBA

Genes annotated directly: enables, IEA (4):
- PLPP1 (phospholipid phosphatase 1)
- ACP3 (acid phosphatase 3)
- PLPP6 (phospholipid phosphatase 6)
- EPHX2 (epoxide hydrolase 2)
